Organism: Homo sapiens
Source: Probes & Drugs

Targets (9):
- GRIA1 (glutamate ionotropic receptor AMPA type subunit 1): biochemical pActivity 6.55
- GRIA2 (glutamate ionotropic receptor AMPA type subunit 2): biochemical pActivity 6.55
- GRIA3 (glutamate ionotropic receptor AMPA type subunit 3): biochemical pActivity 6.55
- GRIA4 (glutamate ionotropic receptor AMPA type subunit 4): biochemical pActivity 6.55
- GRIK1 (glutamate ionotropic receptor kainate type subunit 1): biochemical pActivity 5.8
- GRIK2 (glutamate ionotropic receptor kainate type subunit 2): cellular pActivity 5.19
- GRIK3 (glutamate ionotropic receptor kainate type subunit 3): biochemical pActivity 5.8
- GRIK4 (glutamate ionotropic receptor kainate type subunit 4): biochemical pActivity 5.8
- GRIK5 (glutamate ionotropic receptor kainate type subunit 5): biochemical pActivity 5.8

Compound: (S)-4-AHCP
